vestibular receptor cell development
Danio rerio, Gene Ontology annotations

The process whose specific outcome is the progression of a vestibular receptor cell over time, from its formation to the mature structure. Cell development does not include the steps involved in committing a cell to a specific fate.

Identifier: GO:0060118
Synonyms: vestibular hair cell development
Parent terms: is a inner ear receptor cell development; part of vestibular receptor cell differentiation
Aspect: biological process
Evidence codes: IMP mutant phenotype

Genes annotated directly (3):
- pax5 (paired box 5): acts upstream of or within, IMP PMID:17013878
- fgf3 (fibroblast growth factor 3): acts upstream of or within, IMP PMID:17013878
- cops5 (COP9 signalosome subunit 5): acts upstream of or within, IMP PMID:28928022
